microRNA set: Leishmaniasis
Species: Homo sapiens
Database: miEAA, HMDD precursor

microRNAs (2):
- hsa-mir-210
- hsa-mir-126
